Organism: Homo sapiens
Source: Enrichr library Virus-Host PPI P-HIPSTer 2020
Set type: human proteins that interact, or are predicted to interact, with a virus or viral protein
Resource: http://phipster.org/

Genes (9):
- YWHAH (tyrosine 3-monooxygenase/tryptophan 5-monooxygenase activation protein eta)
- YWHAE (tyrosine 3-monooxygenase/tryptophan 5-monooxygenase activation protein epsilon)
- GRB2 (growth factor receptor bound protein 2)
- YWHAB (tyrosine 3-monooxygenase/tryptophan 5-monooxygenase activation protein beta)
- SFN (stratifin)
- YWHAG (tyrosine 3-monooxygenase/tryptophan 5-monooxygenase activation protein gamma)
- YWHAZ (tyrosine 3-monooxygenase/tryptophan 5-monooxygenase activation protein zeta)
- YWHAQ (tyrosine 3-monooxygenase/tryptophan 5-monooxygenase activation protein theta)
- ATM (ATM serine/threonine kinase)

Gene set: Adeno-associated virus - 2 Rep 52 protein
